Relations of Homo sapiens TSPAN10 in curated interaction databases, through Pathway Commons

TSPAN10 interacts with ADAM10 (IntAct/BioGRID) [PMID 23091066]; ADGRG5 (IntAct/BioGRID) [PMID 28514442, 33961781]; ADIPOR1 (BioGRID) [PMID 33961781]; AGPAT4 (BioGRID) [PMID 33961781]; ALG11 (BioGRID) [PMID 33961781]; AP3D1 (BioGRID) [PMID 33961781]; ARL8B (BioGRID) [PMID 33961781]; ATP12A (BioGRID) [PMID 33961781]; ATP13A1 (BioGRID) [PMID 33961781]; ATP9A (BioGRID) [PMID 33961781]; AURKB (BioGRID) [PMID 31586073]; CIP2A (BioGRID) [PMID 33961781]; CISD2 (BioGRID) [PMID 33961781]; CSNK1G3 (BioGRID) [PMID 33961781]; CYP2S1 (BioGRID) [PMID 33961781]; ECT2 (BioGRID) [PMID 31586073]; EIF2B4 (BioGRID) [PMID 33961781]; ELOVL2 (BioGRID) [PMID 33961781]; ELOVL5 (BioGRID) [PMID 33961781]; FAM210B (BioGRID) [PMID 33961781]; FAM241A (BioGRID) [PMID 33961781]; FITM2 (BioGRID) [PMID 33961781]; GHDC (BioGRID) [PMID 33961781]; GJA1 (BioGRID) [PMID 33961781]; GLS (BioGRID) [PMID 33961781].
TSPAN10 interacts with GNPAT (BioGRID) [PMID 33961781]; GOLGA5 (BioGRID) [PMID 33961781]; GPAT3 (BioGRID) [PMID 33961781]; GPD2 (BioGRID) [PMID 33961781]; HNRNPL (BioGRID) [PMID 28611215]; HSD17B13 (IntAct/BioGRID) [PMID 26186194, 28514442, 33961781]; KIF14 (BioGRID) [PMID 31586073]; KIF20A (BioGRID) [PMID 31586073]; KLRG2 (BioGRID) [PMID 33961781]; LAMP2 (BioGRID) [PMID 34079125]; LHFPL1 (BioGRID) [PMID 33961781]; LPCAT4 (BioGRID) [PMID 33961781]; MTCH2 (BioGRID) [PMID 33961781]; NRSN2 (BioGRID) [PMID 33961781]; OR52B2 (BioGRID) [PMID 33961781]; OR6T1 (BioGRID) [PMID 33961781]; OXSR1 (BioGRID) [PMID 33961781]; PNLDC1 (IntAct/BioGRID) [PMID 28514442]; PRAF2 (BioGRID) [PMID 33961781]; PRKN (BioGRID) [PMID 35256949]; RAB9A (BioGRID) [PMID 33961781]; RETREG3 (BioGRID) [PMID 33961781]; RTN2 (BioGRID) [PMID 33961781]; SC5D (BioGRID) [PMID 33961781]; SLC1A1 (BioGRID) [PMID 33961781].
TSPAN10 interacts with SLC26A2 (BioGRID) [PMID 33961781]; SLC26A6 (BioGRID) [PMID 33961781]; SLC7A2 (BioGRID) [PMID 33961781]; SPPL3 (BioGRID) [PMID 33961781]; SPTLC2 (BioGRID) [PMID 33961781]; TMEM11 (BioGRID) [PMID 33961781]; TMEM186 (BioGRID) [PMID 33961781]; TMEM205 (BioGRID) [PMID 33961781]; TP53 (IntAct) [PMID 22653443]; TSC2 (BioGRID) [PMID 33961781]; UQCRH (BioGRID) [PMID 33961781]; VEZT (BioGRID) [PMID 33961781].